Organism: Schizosaccharomyces pombe
Source: Gene Ontology annotations
Aspect: molecular function
Evidence codes: EXP inferred from experiment; IEA electronic annotation

Genes annotated directly (2):
- pnu1 (endodeoxyribonuclease Pnu1): enables, EXP PMID:17192844
- exo1 (exonuclease I Exo1): enables, IEA

Further genes annotated to more specific terms (26):
- apn2 (DNA-(apurinic or apyrimidinic site) lyase APN2)
- cce1 (cruciform cutting endonuclease Cce1)
- cdc20 (DNA polymerase epsilon catalytic subunit Cdc20)
- cdc6 (DNA-directed DNA polymerase delta Cdc6)
- dna2 (DNA replication endonuclease-helicase Dna2)
- eme1 (Holliday junction resolvase subunit Eme1)
- exo5 (mitochondrial single stranded DNA specific 5'-3' exodeoxyribonuclease Exo5.2;single-strand DNA-specific 5'-3' exodeoxyribonuclease Exo5)
- fan1
- meu32 (protein meu32)
- mlh1 (MutL family protein Mlh1)
- mre11
- mus81 (Holliday junction resolvase subunit Mus81)
- nth1 (DNA endonuclease III)
- pms1 (MutL family mismatch-repair protein Pms1)
- pog1 (DNA polymerase)
- pso2 (DNA 5' exonuclease)
- rad13
- rad16 (DNA repair endonuclease XPF)
- rad2 (FEN-1 endonuclease Rad2)
- rad55 (DNA recombination mediator, RecA family ATPase Rad55/Rhp55)
- rec12 (DNA topoisomerase type II (DSB-forming) Rec12/Spo11)
- slx1 (structure-specific endonuclease catalytic subunit Slx1)
- SPOM_SPAC12G12.16C
- SPOM_SPBC17A3.08 (deoxyribonuclease Tat-D)
- swi10 (DNA repair endonuclease non-catalytic (ERCC1) subunit Swi10)
- uve1 (endonuclease Uve1)

GO term: DNA nuclease activity
Catalysis of the cleavage of ester linkages within deoxyribonucleic acid.
Identifier: GO:0004536
Synonyms: deoxyribonuclease activity
Parent terms: is a nuclease activity; is a catalytic activity, acting on DNA
Child terms with annotated genes: DNA endonuclease activity (21); DNA exonuclease activity (12)
